GO term: CoA-transferase activity
Species: Bos taurus
Database: Gene Ontology annotations
Description: Catalysis of the transfer of a coenzyme A (CoA) group from one compound (donor) to another (acceptor).
Identifier: GO:0008410
Parent terms: is a transferase activity, transferring sulphur-containing groups
Child terms with annotated genes: succinyl-CoA:3-oxo-acid CoA-transferase activity (1); propionate CoA-transferase activity (1); succinate-hydroxymethylglutarate CoA-transferase activity (1)
Aspect: molecular function
Evidence codes: IEA electronic annotation

Genes annotated directly (1):
- OXCT1 (3-oxoacid CoA-transferase 1): enables, IEA

Further genes annotated to more specific terms (2):
- ACSM3 (acyl-CoA synthetase medium chain family member 3)
- SUGCT (succinyl-CoA:glutarate-CoA transferase)
